microRNA set: cellular response to low-density lipoprotein particle stimulus (GO:0071404)
Species: Homo sapiens
Database: miEAA, GO Annotations indirect mature

microRNAs (325):
hsa-miR-8485, hsa-miR-181b-5p, hsa-miR-524-5p, hsa-miR-1228-3p, hsa-miR-7-2-3p, hsa-miR-3187-3p, hsa-miR-548aj-5p, hsa-miR-28-5p, hsa-miR-6807-5p, hsa-miR-8064, hsa-miR-5189-3p, hsa-miR-548at-5p, hsa-miR-4727-3p, hsa-miR-1307-3p, hsa-miR-128-3p, hsa-miR-6741-5p, hsa-miR-331-3p, hsa-miR-6516-3p, hsa-miR-4681, hsa-miR-6747-3p, hsa-miR-519a-3p, hsa-miR-23b-5p, hsa-miR-4693-3p, hsa-miR-4728-5p, hsa-miR-4799-3p,
hsa-miR-6894-5p, hsa-miR-4460, hsa-miR-519b-3p, hsa-miR-4691-3p, hsa-miR-3152-3p, hsa-miR-4722-3p, hsa-miR-4643, hsa-miR-484, hsa-miR-124-3p, hsa-miR-1225-3p, hsa-miR-548t-5p, hsa-miR-6785-5p, hsa-miR-520d-5p, hsa-miR-302a-3p, hsa-miR-301a-3p, hsa-miR-2277-3p, hsa-miR-19a-3p, hsa-miR-216a-3p, hsa-miR-4786-5p, hsa-miR-365a-5p, hsa-miR-6504-3p, hsa-miR-27a-3p, hsa-miR-4789-5p, hsa-miR-4442, hsa-miR-25-3p,
hsa-miR-449b-3p, hsa-miR-6765-3p, hsa-miR-7151-3p, hsa-miR-3688-5p, hsa-miR-1972, hsa-miR-642b-3p, hsa-miR-33b-3p, hsa-miR-548h-3p, hsa-miR-4306, hsa-miR-223-5p, hsa-miR-4668-3p, hsa-miR-613, hsa-miR-6824-5p, hsa-miR-1260b, hsa-miR-381-3p, hsa-miR-6872-3p, hsa-miR-33a-3p, hsa-miR-4539, hsa-miR-1277-5p, hsa-miR-6825-5p, hsa-miR-26b-5p, hsa-miR-6511b-5p, hsa-miR-519c-3p, hsa-miR-498-5p, hsa-miR-8084,
hsa-miR-149-5p, hsa-miR-186-5p, hsa-miR-4717-5p, hsa-miR-4438, hsa-miR-5688, hsa-miR-29b-3p, hsa-miR-4740-3p, hsa-miR-3937, hsa-miR-877-5p, hsa-miR-30c-5p, hsa-miR-1304-3p, hsa-miR-8080, hsa-miR-520h, hsa-miR-3529-3p, hsa-miR-518a-5p, hsa-miR-21-5p, hsa-miR-3116, hsa-miR-1185-2-3p, hsa-miR-605-5p, hsa-miR-548n, hsa-miR-222-3p, hsa-miR-3617-5p, hsa-miR-215-5p, hsa-miR-29a-3p, hsa-miR-455-3p,
hsa-miR-582-5p, hsa-miR-4286, hsa-miR-1976, hsa-miR-1185-1-3p, hsa-miR-20b-5p, hsa-miR-454-3p, hsa-miR-27b-3p, hsa-miR-548g-5p, hsa-miR-4697-3p, hsa-miR-4279, hsa-miR-5702, hsa-miR-548f-5p, hsa-miR-3677-5p, hsa-miR-20a-5p, hsa-miR-17-5p, hsa-miR-4672, hsa-miR-520g-3p, hsa-miR-939-3p, hsa-miR-548z, hsa-miR-7704, hsa-miR-26a-5p, hsa-miR-3190-5p, hsa-miR-6721-5p, hsa-miR-4638-5p, hsa-miR-375-3p,
hsa-let-7b-3p, hsa-miR-300, hsa-miR-1343-3p, hsa-miR-6768-5p, hsa-miR-205-3p, hsa-miR-6867-5p, hsa-miR-3666, hsa-miR-365b-5p, hsa-miR-6864-5p, hsa-miR-148a-3p, hsa-miR-4251, hsa-miR-1-3p, hsa-miR-30b-5p, hsa-miR-2276-3p, hsa-miR-4803, hsa-miR-6083, hsa-miR-5190, hsa-miR-2114-5p, hsa-miR-4282, hsa-miR-183-3p, hsa-miR-190a-3p, hsa-miR-1284, hsa-miR-140-5p, hsa-miR-223-3p, hsa-miR-4722-5p,
hsa-miR-6776-5p, hsa-miR-548ac, hsa-miR-149-3p, hsa-let-7f-2-3p, hsa-miR-155-5p, hsa-miR-6883-5p, hsa-miR-802, hsa-miR-365b-3p, hsa-miR-3155a, hsa-miR-455-5p, hsa-miR-527, hsa-miR-106a-5p, hsa-miR-152-3p, hsa-miR-605-3p, hsa-miR-448, hsa-miR-552-3p, hsa-miR-181c-5p, hsa-miR-6890-3p, hsa-miR-4428, hsa-miR-7152-5p, hsa-miR-6782-5p, hsa-miR-146a-5p, hsa-miR-4720-5p, hsa-miR-335-5p, hsa-miR-593-3p,
hsa-miR-185-5p, hsa-miR-203a-3p, hsa-miR-526b-3p, hsa-miR-6771-5p, hsa-miR-203b-3p, hsa-miR-6746-5p, hsa-miR-181d-5p, hsa-miR-6743-5p, hsa-miR-6818-3p, hsa-miR-5094, hsa-miR-197-3p, hsa-miR-4708-3p, hsa-miR-6791-5p, hsa-miR-342-3p, hsa-miR-365a-3p, hsa-miR-130b-3p, hsa-let-7a-3p, hsa-miR-548aw, hsa-miR-4795-5p, hsa-miR-423-5p, hsa-miR-519d-3p, hsa-miR-221-5p, hsa-miR-642a-3p, hsa-miR-1468-3p, hsa-miR-769-5p,
hsa-miR-548ah-5p, hsa-miR-6716-5p, hsa-miR-187-5p, hsa-miR-4688, hsa-miR-326, hsa-miR-299-5p, hsa-miR-4284, hsa-miR-30a-5p, hsa-miR-98-3p, hsa-miR-4766-5p, hsa-miR-7-1-3p, hsa-miR-548d-3p, hsa-miR-4495, hsa-miR-6811-5p, hsa-miR-33b-5p, hsa-miR-4301, hsa-miR-29c-3p, hsa-miR-1247-3p, hsa-miR-548b-3p, hsa-miR-3622b-5p, hsa-miR-532-5p, hsa-miR-19b-3p, hsa-miR-134-5p, hsa-miR-23a-5p, hsa-miR-744-5p,
hsa-miR-7851-3p, hsa-miR-450b-5p, hsa-miR-539-5p, hsa-miR-486-3p, hsa-miR-3681-3p, hsa-miR-6778-3p, hsa-miR-183-5p, hsa-miR-9-3p, hsa-miR-26b-3p, hsa-miR-197-5p, hsa-miR-641, hsa-miR-218-5p, hsa-miR-4763-3p, hsa-miR-1468-5p, hsa-miR-181a-5p, hsa-miR-92b-3p, hsa-miR-3199, hsa-miR-93-5p, hsa-miR-3910, hsa-miR-92a-3p, hsa-miR-1283, hsa-miR-1229-5p, hsa-miR-4796-3p, hsa-miR-4295, hsa-miR-130a-3p,
hsa-miR-4470, hsa-miR-298, hsa-miR-4709-5p, hsa-miR-410-3p, hsa-miR-132-3p, hsa-miR-3132, hsa-miR-615-3p, hsa-miR-661, hsa-miR-4493, hsa-miR-3942-3p, hsa-miR-4292, hsa-miR-6727-3p, hsa-miR-6852-5p, hsa-miR-6741-3p, hsa-miR-511-3p, hsa-miR-548bb-3p, hsa-miR-5011-5p, hsa-miR-5692a, hsa-miR-6895-3p, hsa-miR-1910-5p, hsa-miR-6783-5p, hsa-miR-101-3p, hsa-let-7f-1-3p, hsa-miR-8073, hsa-miR-548az-5p,
hsa-miR-4768-3p, hsa-miR-4644, hsa-miR-3605-5p, hsa-miR-506-5p, hsa-miR-4308, hsa-miR-3613-3p, hsa-miR-4262, hsa-miR-6783-3p, hsa-miR-148b-3p, hsa-miR-148a-5p, hsa-miR-8052, hsa-miR-1265, hsa-miR-30d-5p, hsa-miR-548x-5p, hsa-miR-769-3p, hsa-miR-30e-5p, hsa-miR-33a-5p, hsa-miR-3609, hsa-miR-106b-5p, hsa-let-7b-5p, hsa-miR-495-3p, hsa-miR-3133, hsa-miR-4521, hsa-miR-6742-3p, hsa-miR-8070,
hsa-miR-8053, hsa-miR-99b-3p, hsa-miR-548c-3p, hsa-miR-3182, hsa-miR-4452, hsa-miR-3121-3p, hsa-miR-3155b, hsa-miR-2392, hsa-miR-3913-3p, hsa-miR-6126, hsa-miR-1207-5p, hsa-miR-212-3p, hsa-miR-4666a-3p, hsa-miR-138-5p, hsa-miR-301b-3p, hsa-miR-143-3p, hsa-miR-192-5p, hsa-miR-3074-5p, hsa-miR-7112-5p, hsa-miR-377-3p, hsa-miR-199a-5p, hsa-miR-5588-5p, hsa-miR-7106-5p, hsa-miR-4529-5p, hsa-miR-6845-3p
